# phosphatidylglycerol transfer activity

Organism: Homo sapiens
Source: Gene Ontology annotations
Aspect: molecular function
Evidence codes: IDA direct assay

Directly binding to phosphatidylglycerol and delivering it either to an acceptor molecule or to a specific location.

Genes annotated directly (2):
- NME4 (NME/NM23 nucleoside diphosphate kinase 4): enables, IDA PMID:17028143; IDA PMID:23150663
- PLTP (phospholipid transfer protein): enables, IDA PMID:9132017

Identifier: GO:0140339
Synonyms: phosphatidylglycerol carrier activity
Parent terms: is a phospholipid transfer activity
